Organism: Homo sapiens
Source: Harmonizome dataset CCLE Cell Line Gene CNV Profiles
Set type: cell line
Association: gene-cell line associations by copy number variation of gene across cell lines
Measurement: copy number variation by microarray

High copy number (929):
OPN5, MIR3175, PTCHD4, CHD2, ASB9P1, CD2AP, ADGRF4, FKBP1AP1, ZNF587, ZNF587B, ZNF814, ZNF417, ZNF552, CRISP2, CRISP3, PGK2, C6orf141, RHAG, MMUT, GLYATL3, LYZL4, SEC22C, SS18L2, VIPR1, HIGD1A,
ZBTB47, KRABD1, NKTR, ZNF662, ACKR2, CYP8B1, CCDC13, KLHL40, CCDC13-AS1, HHATL, FAM107B, EIF1B, RPL14, ZNF621, ZNF619, ZNF620, ENTPD3, ENTPD3-AS1, MPV17L2, RAB3A, PIK3R2, IFI30, IQCN, LOC729966, PDE4C,
MAST3, ROBO2, CCK, DEFB133, CRISP1, LOC100507217, ADGRF2P, ZNF418, IQSEC2, CENPQ, LIFR, MIR3188, JUND, IL12RB1, CXCR3, GCNA, INGX, OGT, ZNF717, KCNN1, TNFRSF21, ADGRF1, ARRDC2, TRAK1, EIF1B-AS1,
MYRIP, LSM4, SUCLG2, LRRC25, GDF15, MIR3189, SSBP4, ISYNA1, CTNNB1, TAF1, ABCA12, CCDC124, MIR4273, ENPP4, TDRD6, SLC25A27, PLA2G7, ANKRD66, MEP1A, MIR4272, MIR3136, UBA3, LINC00960, FRG2C, TMF1,
FAM86DP, ARL6IP5, LMOD3, UPF1, GDF1, CERS1, ULK4, EOGT, DCLK3, EPM2AIP1, TRANK1, LRRFIP2, MLH1, MIR128-2, HOMER3, DDX49, COPE, CLIC5, ADGRF5, MIR1324, RCAN2, ENPP5, CYP39A1, KCTD11, TMEM95,
CRTC1, CRLF1, TMEM59L, REX1BD, COMP, KLHL26, PGPEP1, TRIM43, FKBP8, STAC, LOC442028, TEKT4, FAM95A, MAL, ANKRD20A8P, ZNF2, ZNF514, MRPS5, PROM2, TAFA1, EBLN2, SUGP2, LINC00870, SHQ1, GXYLT2,
PPP4R2, GPR27, PROK2, MIR1284, EIF4E3, UBA52, KXD1, ELL, RYBP, NPAS1, ZNF682, CNTN3, GMIP, ATP13A1, LPAR2, TSSK6, YJEFN3, NDUFA13, CILP2, PBX4, MPPE1, CHMP1B, IMPA2, GNAL, ARPP21,
SLC25A42, ARMC6, FCGR2B, FAM133DP, DRC11, ZNF544, FOXP1, ACTR3BP2, TRIM43B, KCNIP3, FAHD2A, SLC22A14, SLC22A13, MYD88, OXSR1, ACAA1, DLEC1, PLCD1, ZNF737, ZNF90, GBX2, ZNF728, LINC00663, ZNF329, ZNF274,
ZNF101, TFAP2B, TFAP2D, ZSCAN1, ZNF135, PDZRN3, KDM8, NSMCE1, MIR548AI, GUSBP4, ZNF8, TMEM161A, MEF2B, BORCS8, BORCS8-MEF2B, ZSCAN18, MAU2, CX3CR1, CCR8, GORASP1, TTC21A, XIRP1, SLC25A38, WDR48, SNORA62,
SNORA6, RPSA, CSRNP1, MIR4754, ZSCAN22, A1BG, A1BG-AS1, ZNF497, ZNF837, LOC646862, ZNF584, DMBT1, ZNF714, ZNF626, ZNF430, ZNF85, ASB18, LOC100128398, HSPA6, GAS2L2, PGBDF, MMP28, RASL10B, FRMD4B, AP2B1,
SLC27A5, ZBTB45, ZNF132, GATAD2A, SCN10A, ACVR2B, ACVR2B-AS1, C16orf82, XYLB, EXOG, SCN5A, FCGR3A, CCL23, TM6SF2, HAPLN4, SUGP1, MIR3650, AGAP1, BAG2, BEND6, RAB23, CROCCP2, RPS16P5, MIR1270, ZNF256,
DAPL1, ZNF506, ZNF826P, ZNF606, C19orf18, ZNF486, ZNF431, CENPBD2P, ZNF253, ZNF93, SCN11A, HYKK, IREB2, CHRNA5, PSMA4, LYZL6, RDM1, CCL5, CCL16, CCL15, TAF15, CCL14, FCGR2A, CCL15-CCL14, ZNF446,
ZNF324, ZNF324B, TRIM28, CHMP2A, UBE2M, ZNF429, DEFB113, DEFB114, DEFB112, DEFB110, COL21A1, HMGCLL1, CHRNB4, CHRNA3, CXorf58, ZNF98, TSEN15, COLGALT2, ZNF451, KIAA1586, GOLGA2P9, NR2C2AP, RFXANK, NCAN, ZNF726,
MZF1, LOC100131691, PRIM2, MLIP-IT1, OR4F5, MIR5685, ELOVL5, KLHL31, LRRC1, HCRTR2, BMP5, ZNF676, ST20-AS1, MTHFS, ST20-MTHFS, ST20, ZNF493, ZNF708, ZNF738, LINC00664, ZNF724, MINAR1, ZNF99, ZNF14, CTSH,
MORF4L1, MIR184, ADAMTS7, TMED3, APOO, HEATR9, LOC641367, ZNF100, ZNF43, PKP4, ZNF729, DST, ZNF208, GFRAL, GSTA3, GSTA4, CILK1, FBXO9, ZNF492, SLC60A1, LEMD1-AS1, MIR135B, CDK18, LEMD1, LOC284578,
GSTA7P, RASGRF1, LGSN, GCLC, BCL2A1, LINC00927, GSTA5, NBPF1, ZNF91, GSTA1, ANKRD34C, LOC646938, SAT1, HSPA7, GCM1, ZNF675, ZNF681, HAVCR1P1, SACK1B, RGL1, FCGR2C, MIR548A2, RPSA2, PAQR8, EFHC1,
LOC730101, TRAM2, TMEM14A, IL16, LOC729911, FCGR3B, ZNF254, ZFAND6, FAH, ZNF221, ZNF226, TLNRD1, MESD, MIR4514, CFAP161, STARD5, TMC3, NANOS2, NOVA2, MIR769, CCDC61, PGLYRP1, ZNF233, ROBO1, AGBL1-AS1,
KLHDC8A, GIPR, MIR330, MIR642A, MIR642B, EML2-AS1, EML2, QPCTL, SNRPD2, PPM1N, VASP, FOSB, RTN2, OPA3, TINAG, GPR4, DKFZP434J0226, IGFL3, IGFL2, IGFL1, IGFL4, MIR133B, IL17F, IL17A, MIR206,
MCM3, MST1P2, FAM138A, FBXO46, ARNT2, SIX5, DMWD, LOC388553, DMPK, NUAK2, ZNF223, ZNF222, ZNF284, ZNF155, LOC100505715, ZNF45, ZNF404, ZNF234, ABHD17C, MIR549A, MITF, SYMPK, FOXA3, YBEY, C21orf58,
IRF2BP1, PCNT, MYPOP, PSG9, ZNF227, ZNF235, ZNF112, KHDRBS2, POLR1G, ERCC1, DSTYK, RBBP5, KLC3, ERCC2, ZNF180, ZNF229, RSPH6A, TMCC2, CEACAM20, LOC100379224, ZNF225, ZNF224, LINC00052, PHF3, PTP4A1,
ZNF230, SRRM5, ZNF575, ZNF576, ETHE1, ZNF428, CADM4, IRGC, ZNF283, PLAUR, IRGQ, PINLYP, XRCC1, RIMOC1, FBXO4, MARK4, EXOC3L2, BLOC1S3, CKM, FAM30A, HMGCS1, CCL28, MCM3AP-AS1, MCM3AP, LSS,
SELENOP, PPP1R13L, ZNF257, CXCL17, CNFN, MIR9-3HG, LIPE, MIR9-3, LINC00928, RHCG, CIC, PAFAH1B3, MEGF8, TMEM145, PRR19, SAXO2, MEX3B, LOC153684, LOC648987, LOC100132356, NIM1K, ANXA2R, ZBTB35, PHLDB3, LYPD3,
FTCD, SPATC1L, SMG9, KCNN4, LYPD5, LOC642852, POFUT2, CEMIP, OXCT1, LOC100129027, PPP1R37, TRAPPC6A, ZNF296, GEMIN7, CLASRP, NKPD1, CCDC152, GHR, TMEM267, PEX11A, PLIN1, C5orf34, PAIP1, COL18A1-AS2, MESP2,
MESP1, WDR93, ANPEP, ARPIN, MIR5094, ARPIN-AP3S2, COL18A1-AS1, AP3S2, CEACAM22P, MRPS30, TICRR, TEX101, PKHD1, DNM1P41, CYP2A13, MRPL46, MRPS11, COL6A1, RLBP1, ABHD2, FANCI, POLG, CEACAM1, CEACAM8, SV2B,
VPS33B, CYP2F1, PRG1, CD177, EFL1, MAN2A2, HDDC3, FES, FURIN, UNC45A, RCCD1, PRC1-AS1, PRC1, GSK3A, ERF, RPS5, ZNF526, DEDD2, EXOSC5, B9D2, TMEM91, DET1, GRIK5, ZNF574, AEN,
MIR7-2, MIR1179, MIR3529, ISG20, PSG7, BLM, ADAM6, IGSF23, MFGE8, ACAN, HAPLN3, KIF7, PCBP3, GOLGA6L4, AXL, HNRNPUL1, CCDC97, HERC2P7, LOC440300, GOLGA2P7, MIR4323, LOC100505622, POU2F2, CYP2G1P, WHAMM,
SCARNA15, LOC283693, FSD2, LOC283692, LOC338963, AP3B2, CPEB1, NTRK3-AS1, ACOT1, MIR4515, TM6SF1, B3GNT8, BCKDHA, DMAC2, TGFB1, ERICH4, CEACAM7, COL6A2, ATP1A3, RABAC1, RELB, NNT, APOC1P1, APOC4, APOC4-APOC2,
APOC2, CLPTM1, MIR4531, CYP2S1, CRTC3, LYPD4, CD79A, RPS19, DMRTC2, ARHGEF1, CEACAM3, FGF10, PSG2, PSG3, NTRK3, PSG6, AGBL1, RAMAC, C15orf40, BTBD1, CEACAM21, CEACAM5, CEACAM4, GABARAPL3, MIR1276,
KLHL25, IDH2, APOC1, CYP2B6, PVR, GOLGA6L5P, NGRN, PSG4, ZNF710, DIO2, COQ8B, NUMBL, PSG11, LETR1, LINC00924, MIA-RAB4B, RAB4B-EGLN2, RAB4B, EGLN2, MIA, DIO2-AS1, RGMA, BNC1, HDGFL3, MIR876,
SLCO3A1, GBA1, PLAA, ZNF774, TTLL13, SEMA4B, CIB1, GDPGP1, LRRC19, TEK, APOE, CEACAM19, LINC00923, UBE2Q2P16, SH3GL3, CYP2A6, PSG1, ACTMAP, ITPKC, CYP2B7P, SNRPA, CEACAM6, GBA1LP, PCAT19, CEACAM16,
MIR873, NMB, LINC00933, WDR73, EQTN, IFT74, REXO6P, NECTIN2, TOMM40, BCAM, MIR548AP, SCAND2P, ZSCAN2, IQGAP1, FAM174B, C9orf72, IFNK, BCL3, CBLC, UBE2Q2P1, ARRDC4, ALPK3, EFL1P1, PDE8A, C15orf32,
ST8SIA2, LINC00930, HOMER2, PSG5, SEC11A, CEP97, SLC28A1, NXPE3, ZNF592, H2BP1, FCGR1BP, CAAP1, RIOX1, MIR1469, NR2F2, SLC10A1, MOB3B, SELENOS, LOC100507472, SNRPA1, CCDC177, MIR4714, CYP2A7, OR4F17, LINC00662,
FAM169BP, DHRS4L2, SIGLEC8, NFKBIZ, LOC152225, SPATA8, ALDH1A3, ZFYVE1, DCAF4, BLVRB, TTC9, MED6, ADAM20, ADAM20P1, ADAM21, SYNJ2BP, MAP3K9, RUMY2, RBM25, MCTP2, CCDC196, GARIN2, MLIP, HCN1, ERH,
OR11H2, LOC100289511, SRSF5, SUSD6, ADAM21P1, COX16, SYNJ2BP-COX16, LRRK1, SLC8A3, PAPLN, SMOC1, PSEN1, SYNM, LTBP4, GALNT16, LRRC28, TTC23, PSG8, AP1G2, TM2D3, JPH4, DHRS4-AS1, DHRS2, CEACAM18, LYSMD4,
ATP6V1D, LINS1, ZPLD1, ASB7, DCAF5, SERTAD3, MIR99B, MIR125A, MIRLET7E, SPACA6, PCNX1, PLEK2, EIF2S1, NRXN3, LOC145474, SNORD56B, SLC39A9, PGPEP1L, TMEM229B, CHSY1, DNM1P46, MEF2A, NUMB, EXD2, PLEKHD1,
DPF3, SHKBP1, CDX4, NAP1L2, NAP1L6P, IGF1R, NRL, CPNE6, CARMIL3, EMC9, PSME2, DCAF11, PSME1, FITM1, PCK2, ZFHX2, THTPA, SIGLEC6, SIGLEC12, DHRS4L1, OR4F15, OR4F6, TARS3, PALS1, MIR4708,
LINC01530, FUT8-AS1, MIR4706, SERTAD1, PRX, HIPK4, PLD3, LOC100506321, CHURC1, GPX2, AP5M1, RAB15, SIPA1L1, CEBPE, C14orf119, ZNF766, MIR643, PIGH, ZNF480, RDH11, VTI1B, RNF31, IPO4, REC8, IRF9,
CHMP4A, MDP1, TM9SF1, TSSK4

Low copy number (722):
TPSAB1, FASN, C10orf143, TSPAN16, PRKRA, LUZP2, PJVK, LOC153910, ANTXR2, ANKRD52, FLNB, EBF3, DEPDC1B, TPSD1, TBC1D32, TAFA4, PRKCI, PHC3, PLAAT3, PTPRD, KNTC1, GPATCH11, AKAP7, UBE2U, HIPK2,
GH2, CSH2, EOLA1-DT, IDS, EOLA1, TMEM185A, MAGEA8, EREG, STRA13, ASPSCR1, PIP5K1B, MTMR1, CCDC57, LOC158435, MAP7, MIR452, FATE1, MAGEA4, MTM1, MAGEA10, MIR2114, EOLA2-DT, STRN, HEATR5B, ZNF609,
PRSS45P, LRRC45, DUS1L, GPS1, DCXR, RAC3, NLGN1, SPANXB1, SLITRK4, CPM, HMGB3, ARHGEF38, FMR1NB, ENOX2, GPR119, GPR50, RBMX2, IGSF1, FMR1-AS1, SLC25A14, MIR4330, UTP14A, RAB33A, ZDHHC9, FMR1,
CNGA2, CSH1, VMA21, MAGEA5P, LOC100533997, MAGEA11, EOLA2, BRS3, MIR934, HTATSF1, MAP7D3, FHL1, ADGRG4, OR13H1, RFNG, MGARP, NDUFC1, CDR1, SOX3, LINC00632, SHC3, SPANXC, LDOC1, GPR101, SNORD61,
RBMX, SPANXN4, MAGEC2, UBE2NL, ETDB, SMIM10L2B, ZNF449, SMIM10L2A, INTS6L, WNT5A, ADAMTS3, DIP2A-IT1, STK11, CD99L2, NTNG1, ZNF280C, APLN, SASH3, AIFM1, BCORL1, SMARCA1, XPNPEP2, ARHGAP36, GABRE, ARHGEF6,
CD40LG, LINC00892, SLC9A6, MMGT1, CT45A6, HPRT1, PHF6, MIR450A2, MIR450B, MIR503HG, MIR424, MIR450A1, MIR503, MIR542, LINC00629, PLAC1, LUC7L, STK26, RAP2C, POMGNT2, SNRK-AS1, SNRK, FGF13, SRD5A1P1, ZIC3,
MAGEC3, SMIM10, RTL8A, RTL8C, RTL8B, CT55, ZNF75D, RFT1, MIR507, MIR508, MIR514B, MIR506, MIR509-1, MIR509-3, MIR509-2, MIR510, PTH1R, PRSS42P, SNTN, PRICKLE2-AS3, PRICKLE2-AS2, PSMD6-AS2, PSMD6, LINC00994, PRICKLE2-AS1,
RYR2, MIR3938, LRTM1, ERC2-IT1, STK39, SLITRK2, PASD1, ESRG, SAGE1, CCDC160, MOSPD1, PABIR3, PABIR2, SELENOK, ACTR8, TFDP3, USP26, HS6ST2-AS1, MBNL3, MIR92A2, MIR106A, MIR363, MIR18B, MIR20B, MIR19B2,
ABHD5, XCR1, TCAIM, CDCP1, ZNF445, EXOSC7, CLEC3B, CXCR6, ZNF660, ZNF197, ZNF35, KIAA1143, ZNF501, ZNF502, ZKSCAN7, TMEM158, CCR9, LZTFL1, IL17RB, MIR504, FGF13-AS1, MIR320D2, GASK1A, PRR32, DCAF12L1,
DAP3, MSTO2P, SAMD7, SEC62, LRRC34, LOC100128164, ACTRT3, MYNN, CLDN11, PRKCD, DCP1A, OR5P2, S100B, NRADDP, CCDC12, MIR890, MIR888, MIR891A, MIR891B, MYL3, DENND6A, ARHGEF3-AS1, ARF4, TASOR, ASB14,
APPL1, GPR160, C3orf49, THOC7, PRICKLE2, NBEAL2, CACNA2D3-AS1, LHFPL3, ELF4, MIR548I4, PRRG3, VGLL1, ARHGDIG, PDIA2, GPC4, RBM15B, MANF, CAMP, MIR4443, CDC25A, SPINK8, NME6, TREX1, ZNF589, TMA7,
PLXNB1, ATRIP, CCDC51, THOC2, CCR1, MIR138-1, MIR564, TMEM42, LARS2-AS1, TGM4, LIMD1, LIMD1-AS1, KIF15, SLC6A20, SACM1L, APEH, MST1, CDHR4, GMPPB, AMIGO3, RNF123, INKA1, MIR5193, UBA7, CXorf66,
MIR505, MST1R, MON1A, CAMKV, TRAIP, BSN-DT, BSN, MAGEC1, RPL29, ABHD14B, GPR62, RRP9, PARP3, ABHD14A, ACY1, PCBP4, IQCF1, IQCF5, ABHD14A-ACY1, IQCF2, LINC00696, POC1A, MIRLET7G, TWF2, PPM1M,
TLR9, ALAS1, ALS2CL, PRSS50, LRRC31, LOC100132146, TERC, PRSS46P, MUSTN1, STIMATE, STIMATE-MUSTN1, MIR569, SLC2A2, ANK2, EIF5A2, KIF9, MIR514A3, MIR514A2, MIR892A, MIR892B, PLCB1, NARS2, SKIL, SHANK2, SLMAP,
PDE12, KBTBD8, IQCF4P, IQCF6, GRM2, IQCF3, RAD54L2, PDHB, KCTD6, RPP14, ACOX2, FAM107A, PTPN23, UCN2, SHISA5, KLHL18, CSPG5, FRMD7, DCAF1, MIR4793, IP6K2, SH2D1A, CCR5, CCR2, CCR3,
LRRC2, CCRL2, TOPAZ1, CRIPTO, ZDHHC3, DALRD3, MIR191, WDR6, NDUFAF3, IMPDH2, MIR425, P4HTM, RBM5, RBM5-AS1, IFRD2, NAA80, HYAL3, IP6K1, SLC25A20, GNAI2, LSMEM2, SEMA3B, PRKAR2A, CHDH, SPANXN2,
SPANXD, SPANXN3, APCDD1, PPP3CA, CEP15, TMIE, FEZF2, LRRIQ4, SNORD19, SPCS1, SNORD69, SNORD19B, NEK4, SLC7A14, RPL22L1, TKT, SETD2, GHSR, HESX1, DNAH12, ITIH4, DNASE1L3, FBXW12, PXK, TMEM89,
SLC26A6, CELSR3, COL7A1, MIR711, UQCRC1, SPANXN1, ELP6, RGS11, GPC3, MIR1226, LOC100129520, XIAP, RTP3, ITGA8, QARS, SEMA3F, SLC38A3, GNAT1, ARIH2OS, NPRL2, ZMYND10, TMEM115, CYB561D2, TUSC2, HYAL2,
RASSF1, ARIH2, FAM3D, SCML4, CIMIP7, MCF2, NICN1, AMT, TCTA, GPX1, IHO1, DAG1, ZBTB20, DUSP7, DCAF12L2, GLYCTK, MIR135A1, PTPRG-AS1, ITIH1, GNL3, GLT8D1, NT5DC2, UQCC5, SEMA3G, TNNC1,
NISCH, STAB1, MIR4787, HEMK1, C3orf18, TMEM212, CISH, ECT2, KIF9-AS1, NCEH1, TNFSF10, ANO10, SYNPR-AS1, PAPPA, MAGI1-AS1, SPATA12, TEX264, PFKFB4, FAM234A, AXIN1, DHX30, ABHD6, LARS2, SMARCC1, USP19,
CCDC71, LAMB2, KLHDC8B, LAMB2P1, CFAP20DC, QRICH1, HYAL1, RBM6, F9, C3orf62, MIR4271, WDR82, MAPKAPK3, ADAMTS9-AS2, IL17RD, PRMT2, BRD8, NME5, CT45A5, FIRRE, HS6ST2, NCKIPSD, LTF, LINC00317, USP4,
LINC00698, DNAH1, ITIH3, ACTRT1, ATXN7, OBI1-AS1, MIR514A1, RAP2B, SSR3, TIPARP-AS1, TIPARP, PA2G4P4, LINC00881, CCNL1, SLC33A1, MIR548AQ, SLC25A26, BAP1, CACNA2D2, PBRM1, SLITRK3, PHF7, TNIK, PTX3, LOC100507537,
LINC02877, DHX36, CCDC66, ARHGEF26, ARHGEF26-AS1, PLD1, MIR551B, FYCO1, PLCH1, GPR149, NAV2, SYNPR, ATP11C, KCNAB1-AS2, SLC66A1LP, LINC00880, LEKR1, MFN1, ZNF639, GNB4, KCNMB3, LINC00320, SIAH2, ERICH6, WWTR1-AS1,
TSC22D2, SERP1, EIF2A, TM4SF18, TM4SF4, TM4SF1, HPS3, HLTF, HLTF-AS1, GYG1, CP, AGTR1, SPATA16, BCL2, MLF1, GFM1, LXN, LINC01014, P2RY1, LOC646903, PFN2, IL1RN, GMPS, ZMAT3, MISO1,
B3GALNT1, ARL14, TRIM59, C3orf80, MIR16-2, MIR15B, SCARNA7, SMC4, MAP4, RHOA, IFT80, KCNAB1-AS1, SHOX2, USP13, NDUFB5, MRPL47, COMMD2, ANKUB1, IL12A, MIR3919, LRRC77P, PDCD10, CLRN1, CPA3, DIPK2A,
GOLIM4, SI, MME, ZIC1, ZIC4, KCNMB2, SPTSSB, NMD3, OTOL1, BCHE, KPNA4, LINC00886, ACTL6A, WWTR1, AADACP1, GPR171, SUCNR1, SERPINI2, ZBBX, SERPINI1, MFSD1, TTC14, RARRES1, ERBB2, RNF13,
MIR4789, NPIPA1, VEPH1, IGSF10, DOCK3, AADACL2, SOX2, CLRN1-AS1, GPR87, WDR49, CPB1, CCDC39, STAG2, AKT3, PLSCR2, PLSCR4, PRKCE, MIR5186, P2RY13, SIRPB1, PLSCR5, IRF8, LINC00578, AFF2, OCRL,
GABRA3, P2RY12, P2RY14, USP27X-DT, USP27X, LRIG1, DIP2A, DNAJC19, PLOD2, MAMLD1, MBNL1-AS1, PIK3R1, PEX5L, FXR1, ARHGEF3, NAALADL2, PLSCR1, LINC01192, RSRC1, CADPS, MED12L, SOX2-OT, H3-5, SLC44A5, RESF1,
CNTNAP2, SCHIP1, TMEM14EP, FNDC3B, YARS2, LINC00635, TENM1, IQCJ, AADAC, PKP2, NAA15, IPO8, KCNAB1, CLCN5, EGFEM1P, LINC00941, DNM1L, DENND5B-AS1, FLJ13224, SINHCAF, AMN1, TBL1XR1

Gene set: NCIH2172
disease: non-small cell lung cancer (Cell Line Ontology, CLO_0008061)
